Transcription factor: MYOG (myogenin)
Species: Homo sapiens
Database: ChEA3 tissue library, hematopoietic
Content: genes co-expressed with the factor in samples of this tissue

Co-expressed genes (300):
RP11-529A4.16, USP9YP15, RP11-110F24.1, DEFB135, AC073143.1, ADAM20P2, RP11-15D14.1, RP11-500G9.1, CTD-2367A17.1, RP11-326K13.2, OR5T2, OR14J1, RP11-98L5.5, OR7A15P, TNRC18P3, RP11-196G18.1, GRXCR1, RYR3, RP11-134C1.1, SPATA31E2P, EI24P1, CEACAM20, IFNWP18, RP11-511B23.4, KRT31,
IFNA16, TNRC18P2, VTI1BP2, OR6C76, RP11-93O14.1, ATP8B5P, VN1R46P, RP11-160C18.5, DEFB134, TRBV12-5, RP11-550A18.1, USP9YP36, TRIM60P15, FAM231A, RPS17P15, TMEM61, RPS6P23, ARF4P4, SPATA9, AC018696.4, CH17-333M13.2, MTRF1LP1, PRKY, RP11-285M22.2, VGLL2,
SCNN1G, RPL29P25, CACNG6, NUTM2F, TLN2, RP13-210D15.4, AC007326.9, OR10R1P, RAET1L, ZFAND6P1, TMT1AP1, RP11-256G5.1, RP11-243J16.8, OR5AN2P, LCN15, FAM166AP2, RP11-114M1.3, ROBO1, AC006153.3, NUP58P1, OR9I1, SPP2, KRT8P10, RP11-244K5.6, DAO,
RPSAP64, RP11-272P10.3, IGKV2-19, RP13-52K8.1, ADAM21P1, FBXO44, RP11-702F3.2, PGBD4, ACYP2, PSMA2P2, C13orf42, AC084121.17, SHROOM2, TLE1, OR6C64P, OR1E2, SLC35F4, INS, SPATA31F3, PAPOLB, ANKRD2, SPATA31E3P, SLC5A11, R3HDML, PCARE,
CEP43, RP3-428A13.1, CCNT2P1, SRARP, OR6C65, RCN1P2, EIF3KP2, RP11-216M21.8, HSPA8P18, SEPTIN12, KRT78, OCA2, SSPOP, BNIP5, NFU1, RP11-497J7.1, SLC9A4, SPATA19, RMDN1, TMEM202, ANHX, RP11-515E23.1, RPL30P10, CH507-145C22.2, HCN4,
RP11-857B24.2, RAD9B, OR5J7P, ABHD17AP4, RP11-12D5.5, OR14I1, ADAD1P2, IL36A, MTND3P9, ABCD1P2, ICE2P2, FGFR4, RP1-34L19.1, SDC3, RPSAP40, PPM1N, EMX2, AC073150.6, MIR9-1HG, AC006262.11, MTHFD2P1, RP4-701O16.5, HMGN1P14, C6orf132, TBC1D8,
PXYLP1, PTGIR, SCUBE1, FIRRM, LMO3, RP1-274L7.4, BCDIN3D, RP11-349A22.3, RP11-170L3.5, RP11-436M15.1, NOVA1, STAP2, PXMP4, TPK1, ZNF736P10Y, HOXB13, SFTPB, RP11-93O17.2, CTD-2552B11.3, ZNF688, TMEM212, CELF4, UBTFL9, SBF2, ODF2L,
PDE6A, EFR3B, LRRC57, QNG1, CHST5, ACTN2, FAM166AP5, LPAR3, TRMT9B, KLLN, DPP6, CEACAMP5, FTO, AC005086.3, RP11-113I24.1, P3H1, SLC25A48, PDGFA, MSX1, RBKS, VENTXP7, HES7, PRDM5, GPR137C, GBP1P1,
HINT3, DNAH17, RPS3AP46, CACNA1E, ADAM32, ITIH5, ZNF66, PTP4A1P7, RP11-433O3.1, CTC1, SFI1, AC008686.1, TMPRSS11E, GCM1, AGXT, CELF5, GPLD1, IGLV3-4, AC004870.5, PCMTD1P1, ELK2AP, C6, RP11-677O4.4, RAB12, MAPKAPK5P1,
ZNF891, IGLCOR22-2, CTD-2062F14.2, GPR85, RP5-1063M23.3, TMEM182, FAM162B, HNRNPABP1, CNOT7P2, PCNX2, ZNF625, RP11-483E23.2, RP11-40A7.2, AL450992.6, TRIM72, SNX18P14, RP5-875O13.6, CTB-60B18.22, OR4F16, OR4F29, CHURC1-FNTB, DCHS2, RP11-702C7.2, NENFP1, RP11-29H23.5,
SLFN12L, CYB5R2, ACTR3BP3, RPL7AP71, GRIN2A, CACNA1A, RPL3P11, GRIA4, KCNK16, OPN1MW3, RAC1P9, MEIOSIN, RNASE4, CYP2G2P, HTATSF1P1, TLK1P1, TTTY25P, IGHV4OR15-8, STPG1, DNAAF4, AC091493.1, DLX6, CTXN2, KDM4B, RP11-451H23.2,
PPIL6, ASS1P5, ENPP1, OTOL1, RP5-928E24.4, RPL12P34, PLEKHH1, COQ5, ZNF37BP, EXOC7P1, RP4-799P18.5, PRDM14, GABBR2, CFAP157, KSR2, POU2F3, IFNL4, CHI3L2, BEST2, SWSAP1, EMP2, SUCLG2P4, SOWAHB, CLCN5, RFESD
